# Spinocerebellar ataxia type 41

Organism: Homo sapiens
Source: Orphanet rare diseases and associated genes

Spinocerebellar ataxia type 41 is a rare autosomal dominant cerebellar ataxia type III disorder characterized by adult-onset progressive imbalance and loss of coordination associated with an ataxic gait. Mild atrophy of the cerebellar vermis has been reported on brain magnetic resonance imaging.

Associated genes (1):
- TRPC3 (transient receptor potential cation channel subfamily C member 3): disease-causing germline mutation(s), PMID:25477146

Identifier: ORPHA:458798
Parent terms: is a Autosomal dominant cerebellar ataxia type III
